# gliosarcoma

Organism: Homo sapiens
Source: Rat Genome Database disease ontology annotations
Evidence codes: EXP inferred from experiment; ISO sequence orthology

A gliomablastoma that is characterized by a biphasic tissue pattern with alternating areas displaying glial and mesenchymal differentiation.

Genes annotated directly (8):
- CCL2 (C-C motif chemokine ligand 2): severity, ISO PMID:7489565
- CYP2B6 (cytochrome P450 family 2 subfamily B member 6): EXP from CTD PMID:11389073
- CYP2C18 (cytochrome P450 family 2 subfamily C member 18): EXP from CTD PMID:9766669
- PLAU (plasminogen activator, urokinase): severity, ISO PMID:20606645
- POR (cytochrome p450 oxidoreductase): EXP from CTD PMID:9766669
- PTGS1 (prostaglandin-endoperoxide synthase 1): ISO PMID:10229132
- PTGS2 (prostaglandin-endoperoxide synthase 2): ISO PMID:10229132
- VEGFA (vascular endothelial growth factor A): EXP from CTD PMID:16533777

Identifier: DOID:3071
Synonyms: glioblastoma with sarcomatous component; gliosarcomas; sarcomatous glioma; sarcomatous gliomas
Parent terms: is a glioblastoma
